# cytoplasm protein quality control

Organism: Schizosaccharomyces pombe
Source: Gene Ontology annotations
Aspect: biological process
Evidence codes: IMP mutant phenotype; NAS non-traceable author statement

The chemical reactions and pathways resulting in the breakdown of misfolded proteins in the cytoplasm, which are either targeted to cytoplasmic proteasomes for degradation or protected by chaperones to shield thermosensitive proteins from degradation until conditions allow disaggregation and refolding.

Genes annotated directly (2):
- mas5 (DNAJ domain-containing protein Mas5): involved in, IMP PMID:32075773
- psi1 (DNAJ domain-containing protein Psi1): involved in, NAS

Further genes annotated to more specific terms (5):
pib1 san1 fes1 uch2 ubp3

Identifier: GO:0140455
Parent terms: is a protein quality control for misfolded or incompletely synthesized proteins
Child terms with annotated genes: cytoplasm protein quality control by the ubiquitin-proteasome system (5)
